# determination of left/right asymmetry in lateral mesoderm

Organism: Mus musculus
Source: miEAA, miRPathDB GO Biological process mature

microRNAs (2):
- mmu-miR-133a-3p
- mmu-miR-133b-3p
